Organism: Gallus gallus
Source: Gene Ontology annotations
Aspect: biological process
Evidence codes: IBA biological aspect of ancestor; IEA electronic annotation

Genes annotated directly (2):
- RAD9B (RAD9 checkpoint clamp component B): involved in, IBA
- TNKS1BP1 (tankyrase 1 binding protein 1): involved in, IBA; IEA

Genes annotated directly: involved in, IEA (20):
- INO80 (INO80 complex subunit)
- TANK (TRAF family member associated NFKB activator)
- BARD1 (BRCA1 associated RING domain 1)
- BRE (brain and reproductive organ-expressed (TNFRSF1A modulator))
- FIGNL1 (fidgetin like 1)
- RAD51AP1 (RAD51 associated protein 1)
- BRCA2 (BRCA2, DNA repair associated)
- BLM (Bloom syndrome RecQ like helicase)
- BRCC3 (BRCA1/BRCA2-containing complex subunit 3)
- SIRT1 (sirtuin 1)
- BRCA1 (BRCA1 DNA repair associated)
- CLOCK (clock circadian regulator)
- LIG4 (DNA ligase 4)
- INTS7 (integrator complex subunit 7)
- NET1 (neuroepithelial cell transforming 1)
- MAPK14 (mitogen-activated protein kinase 14)
- ECT2 (epithelial cell transforming 2)
- EEF1D (eukaryotic translation elongation factor 1 delta)
- RAD51 (RAD51 recombinase)
- GRB2 (growth factor receptor bound protein 2)

Further genes annotated to more specific terms (13):
- YAP1 (Yes associated protein 1)
- HRAS (HRas proto-oncogene, GTPase)
- XRCC5 (X-ray repair cross complementing 5)
- HSF1 (heat shock transcription factor 1)
- TMEM109 (transmembrane protein 109)
- SFRP2 (secreted frizzled related protein 2)
- ATR (ATR serine/threonine kinase)
- SFRP1 (secreted frizzled related protein 1)
- WRN (Werner syndrome RecQ like helicase)
- XRCC6 (X-ray repair cross complementing 6)
- NUCKS1 (nuclear casein kinase and cyclin dependent kinase substrate 1)
- ATM (ATM serine/threonine kinase)
- MDM2 (MDM2 proto-oncogene)

GO term: cellular response to ionizing radiation
Any process that results in a change in state or activity of a cell (in terms of movement, secretion, enzyme production, gene expression, etc.) as a result of a ionizing radiation stimulus. Ionizing radiation is radiation with sufficient energy to remove electrons from atoms and may arise from spontaneous decay of unstable isotopes, resulting in alpha and beta particles and gamma rays. Ionizing radiation also includes X-rays.
Identifier: GO:0071479
Synonyms: cellular response to ionising radiation; cellular response to ionizing radiation stimulus
Parent terms: is a response to ionizing radiation; is a cellular response to radiation
Child terms with annotated genes: cellular response to gamma radiation (10); cellular response to X-ray (4)
